# optic atrophy

Organism: Homo sapiens
Source: Enrichr library OMIM Expanded
Set type: genes associated with a disease
Resource: http://www.omim.org/downloads

Genes (85):
ADCY1, ADCY2, ADCY5, ADORA2A, ADRB2, AHR, AIP, AKAP13, APC, ARHGEF4, ARNT, AXIN2, BUB1, CAV1, CAV3, CCND1, CDK1, CDX2, CEBPA, CGA, CREB1, CREBBP, CRHR1, CSNK2A1, CSNK2A2,
CTBP1, CTNNB1, CXCR2, DNM1L, DRD1, DRD2, EGFR, EP300, FOS, FUS, GIPC1, GNAI2, GNAQ, GNAS, GTF2B, HDAC2, HMGA2, HNF1A, HNF1B, HNF4A, HSP90AA1, IGF1R, IQGAP1, JAK1, JAK2,
KPNA2, LHB, LHCGR, MEN1, NCOR2, NFKB1, NHERF1, NR2F1, OPA1, OPA2, OPA3, OPA4, OPA6, OPRD1, PIK3R1, PLAG1, POU2F1, PPARA, PPP2CA, PRKACA, PTGIR, PTK2, PTPN13, PTPRK, PTPRU,
RELA, RGS18, SMAD1, SPOAN, STAT3, TFAP2A, THRA, TSHB, TSHR, VIPR1
